GO term: glucose-1,6-bisphosphate synthase activity
Species: Xenopus tropicalis
Database: Gene Ontology annotations
Description: Catalysis of the reaction: 3-phospho-D-glyceroyl phosphate + alpha-D-glucose 1-phosphate = 3-phospho-D-glycerate + alpha-D-glucose 1,6-bisphosphate + H+.
Identifier: GO:0047933
Parent terms: is a kinase activity; is a phosphotransferase activity, alcohol group as acceptor
Aspect: molecular function
Evidence codes: IBA biological aspect of ancestor

Genes annotated directly (1):
- pgm2l1 (phosphoglucomutase 2-like 1): enables, IBA
